Phenotype: paresis
Species: Mus musculus
Database: Mouse Genome Informatics, Mammalian Phenotype annotations of single-gene genotypes
Description: mild or partial loss of power of voluntary movement in a muscle through injury or disease of it or its nerve supply
Identifier: MP:0000754
Synonyms: partial paralysis
Parent terms: is a abnormal voluntary movement
Child terms with annotated genes: hemiparesis (1); hindlimb paresis (42)

Genes whose perturbation gives this phenotype (23):
- Galc (galactosylceramidase): Galc<twi>/Galc<twi> PMID:21389217
- Ccr10 (C-C motif chemokine receptor 10): Ccr10/Cntnap1<tm1Bhat>/Ccr10/Cntnap1<tm1Bhat> PMID:11395000
- Cntnap1 (contactin associated protein-like 1): Ccr10/Cntnap1<tm1Bhat>/Ccr10/Cntnap1<tm1Bhat> PMID:11395000; Cntnap1<tm1Bhat>/Cntnap1<tm1Bhat> PMID:16551741; Cntnap1<em1Bhat>/Ccr10/Cntnap1<tm1Bhat> PMID:37862170; 1 more
- Cx3cr1 (C-X3-C motif chemokine receptor 1): Cx3cr1<tm1Litt>/Cx3cr1<+> PMID:16675847
- aol: aol/aol PMID:9606425
- Dnm3os (dynamin 3, opposite strand): Dnm3os<tm1Tkk>/Dnm3os<tm1Tkk> PMID:18985749
- Parl (presenilin associated, rhomboid-like): Parl<tm1.1Bdes>/Parl<tm1.1Bdes> PMID:30578322
- Dst (dystonin): Dst<dt>/Dst<dt>
- Nek7 (NIMA (never in mitosis gene a)-related expressed kinase 7): Nek7<M1Btlr>/Nek7<M1Btlr> PMID:26642356
- Tyl (trembly-like): Tyl/Y
- Stim1 (stromal interaction molecule 1): Stim1<tm3Ics>/Stim1<+> PMID:30576443
- Spart (spartin): Spart<tm1.1Xen>/Spart<tm1.1Xen> PMID:22619377
- Ptpn9 (protein tyrosine phosphatase, non-receptor type 9): Ptpn9<tm1Dny>/Ptpn9<tm1Dny> PMID:16330817
- mea (meander tail): mea/mea PMID:608946
- Cd86 (CD86 antigen): Cd86<tm1Shr>/Cd86<tm1Shr> PMID:19050296
- Dbnl (drebrin-like): Dbnl<Gt(betageo)11Byg>/Dbnl<Gt(betageo)11Byg> PMID:16055701
- Hprt1 (hypoxanthine phosphoribosyltransferase 1): Hprt1<tm1(MAPT)Dph>/Y PMID:27297240
- Vegfa (vascular endothelial growth factor A): Vegfa<tm2Pec>/Vegfa<tm2Pec> PMID:11381259
- Notch3 (notch 3): Notch3<tm1.1Dwr>/Notch3<tm1.1Dwr> PMID:21940951; Notch3<tm1.1Dwr>/Notch3<+> PMID:21940951
- Cln8 (CLN8 transmembrane ER and ERGIC protein): Cln8<mnd>/Cln8<mnd> PMID:7683855
- Ttpa (tocopherol (alpha) transfer protein): Ttpa<tm1Hsz>/Ttpa<tm1Hsz> PMID:11752462
- Sptbn4 (spectrin beta, non-erythrocytic 4): Sptbn4<qv-lnd>/Sptbn4<qv-lnd> PMID:1634998
- Lama2 (laminin, alpha 2): Lama2<dy>/Lama2<dy> PMID:16589799

Further genes annotated to more specific terms (39):
- Agrn (agrin)
- Agtpbp1 (ATP/GTP binding protein 1)
- Arhgap10 (Rho GTPase activating protein 10)
- Atp1a3 (ATPase, Na+/K+ transporting, alpha 3 polypeptide)
- Atp7a (ATPase, copper transporting, alpha polypeptide)
- Cfap276 (cilia and flagella associated protein 276)
- Chkb (choline kinase beta)
- Clcn1 (chloride channel, voltage-sensitive 1)
- Cln6 (ceroid-lipofuscinosis, neuronal 6)
- Ctsf (cathepsin F)
- Eef1a2 (eukaryotic translation elongation factor 1 alpha 2)
- Gabpb1 (GA repeat binding protein, beta 1)
- Gria2 (glutamate receptor, ionotropic, AMPA2 (alpha 2))
- Ighmbp2 (immunoglobulin mu DNA binding protein 2)
- inad
- Lamc1 (laminin, gamma 1)
- Lrrc8a (leucine rich repeat containing 8A VRAC subunit A)
- Ltn1 (listerin E3 ubiquitin protein ligase 1)
- Lx (luxate)
- Lyst (lysosomal trafficking regulator)
- Mapt (microtubule-associated protein tau)
- Met (met proto-oncogene, receptor tyrosine kinase)
- Morc2a (microrchidia 2A)
- nad
- Ncor2 (nuclear receptor co-repressor 2)
- Ndrg1 (N-myc downstream regulated gene 1)
- nma (neuromuscular ataxia)
- nmf419
- pl (paraparesis-lethal)
- Plaa (phospholipase A2, activating protein)
- Plp1 (proteolipid protein (myelin) 1)
- Psap (prosaposin)
- Qki (quaking, KH domain containing RNA binding)
- Scn8a (sodium channel, voltage-gated, type VIII, alpha)
- Slc12a6 (solute carrier family 12, member 6)
- Smn1 (survival motor neuron 1)
- Syne1 (spectrin repeat containing, nuclear envelope 1)
- Ubap1 (ubiquitin-associated protein 1)
- Usp14 (ubiquitin specific peptidase 14)
